Gene set: gestational
Species: Homo sapiens
Database: Harmonizome dataset GeneRIF Biological Term Annotations
Set type: biological term
Association: gene-biological term associations from literature-supported statements describing functions of genes
Measurement: association by literature curation

Genes (294):
ABCB1, ABCB4, ABCC1, ABCC5, ABCC8, ABCG2, ACAD9, ACE, ACKR5, ACP1, ACVR1, ACVR1B, ACVR2A, ACVR2B, ACVRL1, ADA, ADAM12, ADAMTS4, ADAMTS5, ADD1, ADIPOQ, ADM, ADRB3, AGER, AGT,
AHSG, AK1, AKT1, AMH, APLN, APLNR, APOC3, APOD, APOE, ARG1, AZGP1, BCL2, BDNF, BMAL1, C4B, C5AR1, CALB2, CALCRL, CAPN10, CASP1, CASP3, CCL2, CD55, CD59, CDKAL1,
CEACAM5, CEBPA, CEBPB, CGB3, CLDN18, COL6A2, COMT, CPB2, CPT2, CR2, CRH, CRHBP, CRHR1, CRHR2, CRP, CRY2, CST3, CTLA4, CX3CL1, CXCL8, CYP11B2, CYP19A1, CYP26B1, CYP2B6, DDIT3,
DIO2, DLK1, ECE1, EDN1, EDNRA, EDNRB, EGF, EGFL7, ENG, ENHO, ENPP2, EPO, ESR1, ESR2, F2, F3, FABP2, FAS, FASLG, FASN, FCN3, FGF19, FGF21, FGFBP2, FGFR3,
FLT1, FMO1, FN1, FST, FSTL3, FTL, FTO, GAL, GATA4, GATA6, GCG, GCK, GH1, GH2, GHR, GHRL, GIP, GPX1, GRK2, GRN, GSK3B, GSTM1, GSTT1, GSTT2B, H19,
HAMP, HCRT, HFE, HHEX, HLA-C, HLA-DQB1, HMOX1, HNF1A, HNF4A, HP, HPGD, HSD11B1, HSD3B1, HSD3B2, HTR2A, HTRA1, IAPP, ICAM1, IDO1, IGF1, IGF1R, IGF2, IGFALS, IGFBP1, IGFBP3,
IGFL1, IL10, IL18, IL1B, IL4, IL6, INHBA, INS, INSR, IRS1, IRS2, KCNJ11, KCNQ1, KCNQ1OT1, KDR, KISS1, KL, LBP, LEP, LGALS1, LGALS3, LIPC, LIPE, LIPG, LMNA,
LPA, LPL, MASP2, MBL2, MEST, MICA, MIF, MIR21, MIR222, MIR518D, MMP14, MMP2, MMP9, MSRB3, MTHFR, MTNR1A, MTNR1B, MUC15, NAMPT, NANOG, NCAM1, NFIX, NFKB1, NFKBIA, NOD1,
NODAL, NOS2, NOS3, NOX1, NPAS3, NPPB, NR3C1, NUCB2, OXTR, PAK1, PAK4, PAPPA, PARK7, PDCD1, PDX1, PER3, PGF, PIK3CA, PIK3R1, PLA2G7, PNPLA3, PON2, POU5F1, PPARA, PPARD,
PPARG, PPP1R13B, PRLR, PROZ, PSCA, PTEN, PTGIS, PTX3, RAMP2, RAMP3, RAPGEF2, RARRES2, RBP4, RELA, RETN, RPS6KB1, RUNX3, S100B, SAA1, SDC1, SELP, SEMA3A, SERPINA1, SERPINA12, SERPINB9,
SFTPC, SFTPD, SHBG, SHC1, SIGLEC6, SLC16A10, SLC29A1, SLC2A1, SLC2A4, SLC3A2, SLC7A5, SLC7A8, SLCO1A2, SLCO1C1, SLCO3A1, SLCO4A1, SOCS1, SOCS3, SPARC, SPP1, STAT3, STK11, TAC3, TCF7L2, TEK,
TERT, TFPI, TGFB1, TGFBR3, THBS1, TIMP1, TIMP2, TLR2, TLR4, TMED2, TNF, TNFRSF11B, TNFSF10, TP53, UBE2E2, UCP2, UTS2B, VDR, VEGFA
